GO term: GGA codon-amino acid adaptor activity
Species: Candida albicans SC5314
Database: Gene Ontology annotations
Description: A triplet codon-amino acid adaptor activity that recognizes a GGA codon.
Identifier: GO:0033463
Parent terms: is a triplet codon-amino acid adaptor activity
Aspect: molecular function
Evidence codes: ISM sequence model; ISS sequence or structural similarity

Genes annotated directly (3):
- tG(UCC)1 (tRNA-Gly): enables, ISM PMID:9023104
- tG(UCC)2 (tRNA-Gly): enables, ISM PMID:9023104
- tG(UCC)3mt: enables, ISM PMID:9023104; ISS PMID:15449175
